Gene set: TBX2
Species: Homo sapiens
Database: Harmonizome dataset JASPAR Predicted Human Transcription Factor Targets 2025
Description: T-box 2. This gene is a member of a phylogenetically conserved family of genes that share a common DNA-binding domain, the T-box. T-box genes encode transcription factors involved in the regulation of developmental processes. This gene product is the human homolog of mouse Tbx2, and shares strong sequence similarity with Drosophila omb protein. Expression studies indicate that this gene may have a potential role in tumorigenesis as an immortalizing agent. Transcript heterogeneity due to alternative polyadenylation has been noted for this gene. [provided by RefSeq, Jul 2008] (NCBI Entrez Gene Database, 6909)
Link: https://ncbi.nlm.nih.gov/gene/6909
Set type: transcription factor
Association: target gene-transcription factor associations predicted using known transcription factor binding site motifs
Measurement: association by computational motif search

Genes (2500):
SYCE3, CSF2RA, H4C15, TCP10L, SERPINF2, SLC39A13-AS1, TMEM225B, RUNDC3B, QTGAL, CYB5A, H3C7, GRK1, EPS8L2, ZKSCAN3, EPX, TICAM1, OR1N1, CHGA, ALG1L2, KRTAP5-7, TRIM6-TRIM34, SMOX, SASH3, DAG1, PAGE4,
IRF7, SDSL, MEST, H2BC4, MUCL3, EIF5AL1, PLPPR2, RBAK-RBAKDN, LYPLA2, MOBP, PTTG1IP, CDC42EP5, LEMD3, SLCO1B1, IL6R, ROPN1, ZNF701, USP32, EGFL6, IL36B, PAX2, GPR25, VDAC2, ACOD1, GOLGA4,
PAPOLG, AKR1C1, PIKFYVE, RTP5, GZMM, SOAT2, UGP2, HOOK2, MOGAT2, CD300A, NUDCD1, ARHGAP42, IL22RA2, ZNF80, NPNT, TSPAN16, VNN1, ZP4, SLC12A9, OR51G1, LACRT, SLC25A15, ZBP1, DNAJB8, SLC19A1,
OR7D4, EXO5, KLC3, GAGE12C, GAGE1, GAGE13, GAGE12H, GAGE12D, GAGE12E, GAGE12F, GAGE12G, GAGE2E, GAGE2A, TAF11L7, RASSF3, STING1, PLEKHH2, KRTAP19-2, SOX13, TMPRSS11B, WFIKKN2, SYP, EPHX4, PGAM4, LNCOG,
SPDYE14, ASMT, TCP11L2, TAF11L2, TBC1D25, SLN, POLR1H, FBXO43, NCF1, TINAGL1, MRPL35, AKAP14, CD163L1, MYH16, LLPH, GRK2, MRPL33, GKN1, SGK3, PAGE2, LRRC34, LINC02762, HAS3, KRTAP2-2, NPS,
LRIG1, PDE8B, TMEM80, NDUFB2, ZG16, IRAK3, CHST11, HMGCL, VCL, DCANP1, KCNH8, HMGCS2, TGFB1I1, OR10G3, CALCOCO1, MINDY1, PRUNE1, COX8A, SLC38A1, OR52E2, CUL9, ECRG4, RUNDC3A, SLC61A1, OR10H3,
PRMT9, DNAJC24, DCDC1, ZCCHC7, TANGO6, ANKRD66, ANKRD37, TCEAL6, ERCC1, AMMECR1L, ABCG4, ZNF30, SRFBP1, CYP4Z1, OR52E8, EIPR1, COX4I1, ANO5, LRP10, CDC6, EPAS1, CD27, FYCO1, RPL3L, PKN1,
APBA2, MCEMP1, PTPRF, OR5K1, ZEB1, PTCH2, OR2D2, G3BP2, SOAT1, PPM1E, NPIPA8, CIB3, INSC, FBF1, DES, KRTAP10-11, MAGEC1, PDE4C, ZACN, MTMR1, KRTAP13-1, NUDT5, BECN2, COMMD3-BMI1, ALPP,
IQUB, ETFA, COL13A1, CTF1, CLTRN, JAGN1, CWF19L2, APOC4, CYB5R5, POLR1A, TRNP1, ASIC1, UBE2Z, DNAH14, PILRB, PAM16, SULT6B1, PLPP6, TAF11L6, TAF11L4, OR2T34, GPRIN1, GUCA2B, KLHL27, PARPBP,
NUP37, GABRP, C5AR1, DENND3, DCLRE1B, CFAP73, CCT2, MTMR9, RNF125, OR10T2, ZNF574, EPHA3, TEX13A, SPINK13, RASGEF1B, SRRM3, OR2C3, OR4F17, OCM2, CRELD2, KPLCE, SCP2D1, SLC30A9, OR12D3, GAPDHS,
TCF7L1, LYZL1, ZNF761, MZB1, CDX1, RNASE7, DAND5, PIGU, TAF11L14, PSKH2, FAM236A, PRPF38B, WDR76, MRPL43, ARPC4-TTLL3, RNF11, CAPN10, OLFM4, MOGAT3, PGK1, HSPD1, DDX3Y, SSB, TRIM49D2, FCRL1,
PKHD1L1, S100PBP, DDB2, ASS1, SLC38A3, EFNA3, TTC39A, KRT7, B3GALT5, RAB19, PRAMEF33, TPGS1, PLAAT3, GNAI3, VAC14, NDUFV1, CORO1A, TCEAL9, TMEM35A, NANOS3, AZIN2, NR2E3, NCEH1, LCE1A, CIMIP2A,
TTLL3, NMRK2, TEKTIP1, OR2M7, PBX2, SLC6A4, PRSS58, CALB1, TMSB4Y, FXYD6-FXYD2, GLMN, SSR3, KRTAP4-6, HRNR, DUSP28, LYRM1, RPS6KC1, TUBGCP4, LRRIQ4, PEX13, TRIB3, SMIM29, IFT43, PYDC1, PPT2,
FCRL3, ARPP21, VCX3B, CCDC182, REST, DHDDS, RDH13, ATP6AP2, CYB5B, SFXN3, OR52E5, TANK, RNF8, TMEM72, FGD2, CD99, FOXD4L3, MAP2K6, CDK10, OR2W1, CD22, FAM110A, SOFU1, CDH15, TNIP1,
CYP3A7-CYP3A51P, TRAF3IP3, ANKLE1, OR2A7, MEX3C, TEX51, G6PC3, PJA1, AMOTL2, AOX1, FOXD4L1, WDR64, DNPEP, CBARP, IL17B, CCL19, GPR52, ZNF169, CCDC74A, USP30, LGALS9, NUDT19, CYP2C18, MORN3, JPH2,
ZNF267, TMED5, CSNK2A2, AQP8, DGAT2, GUCA1ANB-GUCA1A, BNIPL, SPSB4, SPATA17, SEC14L5, TMEM270, TMEM128, DDX10, HIF3A, CTNS, SHPK, ADH1C, MT1HL1, OXSM, PARD3B, ZNF572, PCNX1, LMAN2, CDHR5, XKR8,
GPR148, PSMA4, RNF223, FGFRL1, DCTN6, APOBEC3G, C5AR2, PDE6B, ATP5MF, ATP5MF-PTCD1, LAPTM4B, PCDHGA7, ZNF282, PAPSS2, ZNF212, BSND, SLC1A6, EIF5, CNTLN, SPINT4, TCF7L2, NR1H4, RBP7, HS6ST3, SIRPD,
EBLN2, TLCD1, SERPINA7, PXYLP1, TMEM236, MEA1, GOLGA7B, CRK, SULT1C4, EDN3, CP, KCNE1, HSPB8, ZNF276, ZNF439, SPMIP9, SUSD3, VTA1, TAAR5, TBC1D19, ABRA, CYP24A1, KRTAP21-1, RPP21, CTTNBP2,
DNAJB12, HPR, IL36RN, TPRX2, BCL2L2, KRTAP11-1, PSORS1C1, VN1R5, CERKL, NEUROD1, WNT8B, CTU1, OR1D5, MSI2, LACTBL1, GALNT15, LBHD2, TGDS, FAM240A, OR51L1, SRP68, DEFB135, ODF4, NUDT10, PTPRJ,
CLEC4A, C1QTNF1, METAP2, ZNF660, CAVIN2, GFRA1, RCSD1, APOC1, KIR3DL3, PSG6, CNPY3, PCOLCE, SERPINB10, KIAA0232, CNTD1, COA3, OR1S2, ARPIN-AP3S2, LNX2, UPK3B, MLANA, PGM5, OR1M1, FERMT3, NAA40,
GAD1, KCNMB3, ADGRE5, DOCK3, CES2, CIAO2B, LYZ, ZNF730, WDR43, NSUN3, OTOG, DLC1, EHBP1, CAPN1, CNKSR1, CD160, ETS1, SLAMF8, CEMP1, RPL10A, LRIF1, AGA-DT, KIF4A, CCL28, USP5,
MAMSTR, MLIP, MTMR14, ARF3, CTPS1, OR5F1, LIMK1, SPINK5, COL27A1, SOS1, UBL4B, GALNT8, MAN2C1, RRM2, SHFL, SNX12, SERPINF1, ARID1B, SLC22A9, OR14A16, PPP1R1C, VRTN, ABCD4, SOX6, GMDS,
ARK2C, ZNF780A, IL9R, TIRAP, PLIN4, TRPS1, CLPP, DHTKD1, PRCP, NDUFAB1, MTPAP, CFAP97D2, CAV1, PXMP4, SRL, ZNF121, GBP5, PCARE, KLHL6, LIN9, HNRNPM, IL3RA, HNRNPCL4, CDC123, SMPDL3B,
OR8U3, SCN4A, SPATA46, GAGE12B, RCC1, AK4, ICAM2, DDX60L, NRDE2, ABRACL, COLEC10, PTRH2, RASGRF2, PAFAH2, DEFB136, EXO1, NRP1, SPRR1A, HEATR6, BEST2, TACC2, DNAH3, TRIM26, SVOPL, BCL2L13,
PMS1, RFPL1, PCDHB16, TBX10, MIA3, ATP6V1G3, XAGE1A, KTN1, FAM181A, VTCN1, SLC48A1, XKR9, EHD2, FBXL7, RFXAP, LSMEM2, OR2T6, PICK1, MYRFL, GJD2, TSSC4, NTNG2, MASP2, ITPA, B4GALNT2,
PLA2G1B, HELLS, PCGF5, EPN3, KRTAP5-2, ZNF865, ATP13A2, SLC25A31, ARG2, CALCRL, KLHDC10, ATCAY, PRB2, MAGEC3, EXOSC4, PIDD1, SEMA4A, WSB2, SIGLEC7, ZNF483, GNAI2, RFC5, NR2F1, FA2H, KRT39,
OR6C70, HNRNPH3, ADAD2, OR51B2, ALG12, PWP2, SLC22A24, THOC2, SCGB1A1, CHEK2, ATP5MGL, CLDN22, ZNF490, SLC23A3, DAZAP2, CCDC169-SOHLH2, NICOL1, GP1BA, ALG10B, KCNV1, FAIM, TPRN, FDX2, P2RY8, PSG8,
BBOX1, STON1-GTF2A1L, TMED7-TICAM2, CDH24, DDX59-AS1, ZNF467, MALSU1, BRDT, SIRAL2, OR10V1, MAT1A, PNKD, SHMT2, GABPA, DCK, WDR47, TATDN2, ASAH2B, LSM5, AVL9, GAGE12J, ZNF770, SLC4A1, TAF11L13, STXBP5L,
DOC2A, DPEP2NB, ZNF679, OR3A3, KDELR2, QTRT1, FNDC7, PRELP, PAPOLB, KRTAP1-4, RRP12, DRAM1, RNASE3, IL17C, SACK1D, OR51I1, TENM3, OTULIN-DT, GLI3, CCDC66, AGFG2, OR2B8, TXNL1, UFSP2, CFAP96,
MESP2, ATP7A, KIAA1143, SH2D3C, COPG1, TMED8, SAMD15, AP1M2, TAF11L3, MUTYH, ZBTB46, STYXL2, TFR2, SCYGR2, NTMT2, ATP5F1E, MCM7, TMEM154, FAM47E-STBD1, ADCY2, FZR1, FMNL2, PADI4, RPS3, MPV17,
MED18, CLPS, ARRDC2, SART1, CLEC17A, OR8B3, CCDC62, POLD3, REP15, EDRF1, TVP23C-CDRT4, FHAD1, HPDL, PTP4A2, LYZL2, CRB3, CEBPB, ARGFX, SERPINB7, GPHA2, F2RL2, EME1, MRPL41, SEM1, ZNF391,
MED6, STIMATE, STIMATE-MUSTN1, SLC25A37, AAMP, OR51E2, OR51C1, NFILZ, GYPE, JCHAIN, MYB, GPD2, SYSRN, SLC37A3, NKAPL, KIAA0040, DSG4, PATE1, TP53AIP1, HOOK3, C4B, C4A, HNF1A, GAPVD1, IQCN,
KCNC1, SCEL, FOXR1, PLA2G4E, ZC2HC1C, SGPP2, AMY1A, PAIP1, STPG1, FBXO6, APOE, GP6, DDX20, RTL3, MMAA, OR2T35, CBLL2, DPEP2, GMEB1, FOLR3, FES, LRRC31, DDTL, HLA-DQB2, BPIFA2,
ZBTB44, SPEM1, APPBP2, FARP1, CFAP44, SERPINA9, ITGA6, SLC25A35, PFKFB2, DDAH1, ZNF160, CDK20, CD226, OR10X1, H2AC11, CCDC61, KIAA0586, NOLC1, STARD6, OSBPL6, RPL21, RHCE, OR5H6, ZNF805, RGS14,
OR7G1, SSR1, PTAFR, ARK2N, MDFIC2, STMN4, APOBR, BOLA2B, RBCK1, DBH, GINS2, DDA1, WTAP, RRP1B, ACHE, GALM, CCL17, KIF15, MGST3, CD200, RPS27A, OR2G2, OR10G2, OR13H1, TIMM10B,
ARFIP2, MAGEB6B, SLC7A11, MANBAL, SNX10, SELPLG, NRL, CHD9, CXCL13, KRTAP13-3, CARD14, CNTNAP2, ATP6V0C, PRAMEF26, RGL4, GNPAT, FSAF1, ZNF496, KCNJ5, MRPL16, GGA3, HDAC7, MMP28, ELK4, MUC1,
PKIA, LITAF, CRIPTO3, GPR78, CAPNS2, OXT, PRAMEF20, CTAG1A, RPS26, ECH1, LRRC66, GTF2H2C, FLRT3, SOX10, CHRNB3, GPSM2, GARIN5A, AREG, UBE2D3, ABCG5, MAGEA1, TFAP2C, ATF3, HAUS8, LYRM4,
ADIG, TEX36, RPS4Y2, TSSK4, SELENOP, MKS1, FAHD2B, TUSC3, IKBKB, GAPT, DCUN1D3, ERI2, E2F4, ASB5, MMP12, OSCP1, CEP295NL, VPS72, OSGIN1, ITM2B, SCYGR6, MRPL3, OR10A4, MRGPRX1, WNT3,
WNT9B, STPG2, LIPT2, PRR15, TMOD3, NOTCH2NLB, KRTAP1-1, TMEM204, OR13C5, NSD2, SYNGR2, TOR4A, GBP6, SLC6A2, GFI1B, TOP1MT, VCX, RGPD6, ERICH1, GRIN3B, FOXB1, GUCY2F, MLH3, LYPD2, DDX39B,
ENTPD3, MS4A2, LAG3, NPRL3, MICB, ZFHX2, BCHE, ZNF202, NFKB1, CA8, ITM2C, MYLK3, SMPD1, UPF1, NUCB1, NANOS1, CD300LB, XAGE2, TTC5, RNF138, ATP6V0B, RAD51D, TMEM191C, BCAT2, HRH2,
ATP10D, BTBD8, TSPAN4, PSEN1, CD36, GTF2I, RNF10, VSIG2, MAPK15, NRBF2, PDCD6, SPDYE6, ZBTB16, ALDH1A2, MAP3K3, HSBP1L1, ASIC2, TRPV2, ABHD12B, EXD1, CHORDC1, SPACA5, ANLN, PNLDC1, PHOX2B,
STK24, TMPRSS7, SRCAP, CDHR2, NDNF, SYNE2, PRDM9, ESR1, HPSE, ARL6IP4, HCK, FRMD4A, SIGLEC16, ITPRIPL1, SYNPO2, GZMK, CXXC5, PLA2G4F, GPRC5A, CDCA3, KLF5, CXCR1, LDAF1, MRPS10, CYFIP2,
CABP5, DGKQ, KIR2DL4, WFDC2, HAT1, VPS45, CCDC160, CHP2, ZCCHC4, ARID3A, TM4SF19, PLEKHF2, DPEP3, GNB5, OR56A4, CLPSL1, ZNFX1, SMIM35, PNPLA6, CDRT15L2, NRSN1, FSCB, LMNTD1, SSPN, OR8B4,
EXOSC10, WNT5B, SNRPA, LRRC52, POLR1D, WSCD1, BICRA, RNF148, POLR2J3, KMT5C, FCSK, SEL1L, EVI5L, ITGB3, IGSF22, CHIT1, DNAJC1, LARP1, CDC20, PLS1, CTRL, CYGB, PABIR3, ZNF74, SLC25A17,
B3GNT5, RNF151, TMEM213, TRAPPC9, MFAP5, KCTD2, PLA2G4B, ZNF69, ZFYVE9, IL1B, OR5P2, CMC4, TMEM181, EEF1AKMT3, EIF3B, GML, FCGRT, MAPT, ZNF613, CRPPA, OR1J1, CCN5, AMPD3, TRIM42, OR5B21,
MAP4K5, PORCN, APOL5, TRIM48, UGT1A6, STK4, LSMEM1, OR10P1, CCR7, TTC12, PIK3C2G, PODN, FGA, SFT2D3, SCN2A, EEF1A2, SIK2, MAP2K5-DT, IL2RA, NUDT1, MRM2, CCDC9, RASSF7, CIC, ERGIC3,
R3HCC1L, ASB17, RAB4B, TNN, ACOT2, OR2T7, FAM50A, OR6C2, TFPI, ADAM32, PKN2, REL, OR10S1, CD320, CNPY1, CLMP, MRPS22, TEKTL1, ZNF429, BFSP2, ZSWIM1, MED30, SACK1E, NEK6, ATP6V0E2,
PFDN4, NPPA, RBBP8, DGAT2L6, DNAJB4, LRBA, SRRT, DNHD1, TLCD4-RWDD3, PTPN1, LINGO2, RIPPLY1, TENT5D, SLC13A2, MS4A5, MACIR, RBMS3, RAD54L, ETFBKMT, GALNT3, ASB14, KRTAP5-1, GIPR, THRSP, ITIH2,
RPL17-C18orf32, TMEM88, PTCH1, MFSD1, PNCK, LEKR1, GPR152, TRIM72, CLDN4, FECH, LARP4, HTR3C, CCR8, KIN, OPALIN, TMEM91, TOX4, NCKAP1L, ITIH5, ZBTB33, TUBA8, CMBL, SLC25A45, CHAMP1, OPTN,
CCDC183, C2CD2L, PLCG2, TDRD7, HVCN1, FFAR2, RGS8, TERF2, COMMD4, SSR4, SFXN5, PTPRE, TMIGD2, RBMS2, CNTRL, NCAPG, CELA2B, DIDO1, DQX1, ELF5, GPR18, NME1-NME2, DLG1, PPM1M, DYRK2,
TSPO2, GLYCTK, VPS11, THAP3, EXOSC8, HEATR9, ARL4A, NPAS1, RAD51, SLC25A41, OR51V1, CASP12, ZNF175, POLR2F, IGLL5, BANF2, ZNF418, CHRNA5, CALCB, IL33R, IL18R1, OR5M3, MTG2, BUB1B-PAK6, PCSK5,
ARID5A, ATOH1, TNNI2, OR5I1, TBC1D3G, DUT-AS1, GALNT17, CHRDL2, ZNF273, FLACC1, HS6ST2, MYO1H, NAV2, IQCK, SNRPD3, GUCD1, SIGLEC9, PLN, IFITM3, SIDT2, RIOK1, SCN7A, MAGEA9, MXI1, COX7B,
PSG4, RANGRF, PIK3R4, PALD1, RFX6, CFAP92, ZNF268, SCN10A, GAB2, APOBEC1, EI24, TGIF1, MRFAP1L2, SEC16B, CASQ1, HTRA2, OR12D2, MGST1, TMCO5A, EMC10, PLCE1, RAG2, SRP19, CIROZ, DHODH,
EFCAB12, TMPRSS11D, ECM2, TMED3, PTCD1, ZNF593OS, CAMK2B, GPR174, ATP6V0D2, NAPSA, TMEM207, ZNF501, LTF, CAND2, ABCB8, SSBP3, ALDH1A3, DEPDC7, CXXC4, PILRA, SMIM26, CCDC63, EGFL8, PEAK3, ZNF233,
ATOH8, CHRND, CPLX2, ZNF853, ZNF446, PRX, WNT10B, PCDH7, SALL4, YIPF6, KRT83, PALS2, IFNAR2, UGT1A5, RAB18, MOCS1, OR5J2, BATF2, ATP6AP1, PSKH1, FDFT1, SPINK7, IGFL1, SPAG16, TMEM190,
P2RY13, SLC4A3, SLC66A1, COASY, BRD9, TRIP13, SCHIP1, NFASC, OR5AL1, TNRC6A, UNK, APOBEC4, STAM, AGAP3, KRTAP19-5, UQCRHL, CCL22, DLX4, ARHGAP27, VSIG8, MUSK, ATF5, OR52A5, CLEC18C, PPP3CA,
STPG3, ZNF587, RTN4R, METTL13, NHLRC1, STS, SPACDR, GREB1L, ZNF33A, RARRES1, DCAF7, AOAH, FAM234A, GPS1, FCN2, BTF3L4, OR4C13, CER1, MPZL3, CRNN, HOMER2, IKBKE, BNIP3L, IGSF9, PDE1B,
ZNF727, BBLN, COX4I2, FAM180B, RAET1G, ACSM1, TCHHL1, ZNF551, DBNDD2, S100A6, LGALS13, SEH1L, KCNAB2, TMEM138, PRSS8, FAM90A1, PITHD1, CCR2, TMEM120B, NCR1, KDELR3, FAM237A, SACK1H, SPRYD7, OR5M10,
FOXA2, HM13, PGRMC2, ALPK3, CA6, ZNF23, VANGL1, ADORA2B, SDE2, VPS51, FBXL15, UBE2L5, RPH3A, RHD, PRR19, SOCS5, AIFM3, OR2M2, RPA4, DOCK8, DRC7, POLR2G, DDX1, SPNS2, C1QTNF4,
TIGD4, TC2N, NFIX, TPSAB1, CTNNA2, NOL6, TIMP4, TACR1, TRAPPC1, CNTROB, SDCBP2, SHLD2, GPAT3, NAA11, SEL1L2, RPL35A, CMTM1, HLA-A, SLC9C2, DMRT3, IMPDH2, OGFR, SDF2L1, RGS9BP, CEACAM21,
SYMPK, UNC93A, APOC3, FCGR1A, LACTB2, ADIPOQ, NR2F2, ATG3, SH3GL3, ATXN2L, LCE1B, DNTT, AMT, XCL1, LY6G5B, DNAAF3, PPP1R2B, RIPK1, FBXO34, IL11RA, SPMAP1, MAGEA2B, HOXD13, SIRPG, NPY4R2,
GNG14, FAM170A, MYADML2, LDLRAD3, CCDC22, ARHGAP31, PCDH10, SNRNP70, CCZ1B, RUFY1, NPEPPS, NECTIN3, FBXO27, HS3ST4, TAF1B, USP43, HS3ST2, GLYAT, TMEM144, CRISP2, KRABD2, KLK8, GLIPR2, OXSR1, SLC6A19,
KCNJ13, OR5W2, ANKRD12, OR2AG1, ZNF479, SLC71A2, FOXK2, AKR1A1, MINAR1, ARMC9, FRMD8, POLR2H, DSPP, GOLGA6L2, WDFY4, CENPVL3, CENPVL2, GIMD1, CYP20A1, ZSWIM9, TTPAL, ARL13A, WNK2, CHTF18, CD48,
OR10R2, EXOC3L1, GCNT1, SMAGP, OXLD1, CCDC137, CD300LD, DHCR7, BRIP1, NCAN, RNF185, BDNF, PHF20, KLKB1, SLPI, SLC25A20, GIPC1, ANO9, SCYGR1, SRR, BPHL, ANKRD7, KRTAP20-1, KCNN4, MAGEA12,
CSAG1, VGLL4, IFNA4, ST3GAL5, KRABD5, RRM1, NBPF11, XDH, MYOZ2, DAGLA, FTHL17, MTFP1, LY6G6C, FBXL6, GPD1, LCE1D, SPMIP7, SYTL5, AGPAT1, RNF5, NTHL1, TRIM2, GPR26, LTBP4, OCRL,
OR8K3, TCN1, ARHGEF4, DHFR2, TRIM39, TP53INP2, TLK2, OR2B6, NCKAP5L, REM2, STK17B, TLE3, CDH23, FAM9B, HPCAL1, TMCC1, NIPAL1, NANP, BLVRA, CEP162, MT1B, XTBD1, MYO1G, MYO15B, MRAP,
TIPIN, FBXL2, NELFCD, POLR3C, RNF115, NAXE, ZFAND6, SLC12A2, EPHB1, TLE5, PAX5, NDUFS7, NFKBIB, KIR3DL2, RERG, STUM, SMIM10L2B, GAR1, FDPS, CIRBP, CD300C, BLTP3A, TEX13B, CLIP1, AMN1,
DBNL, OPRM1, DUOX1, CCT8, TUBB, LDHD, MYORG, BBIP1, PRPF39, SPOCD1, ISLR, RHOBTB1, NAALAD2, TRMU, OR5AR1, SMIM47, FBXO3, OR4C46, IGSF23, PROC, MGAT4A, PCSK9, CLHC1, DNAJB6, CLEC4C,
TIMM9, EGF, OR14L1, DNAJC15, BRSK1, SPRR4, RNFT1, FAF2, CTRB1, ATP11B, FAM32A, ACR, TTC7A, SERPINB13, TCEANC2, FAM156B, UGT2A1, TADA3, RHOV, MTAP, PIK3CG, EVI2B, POLM, TRAPPC2L, NCOA4,
CACNG3, SMR3B, CLCF1, CDR2L, DCD, DRP2, ABHD16B, PHGR1, CD3D, IL17D, JMJD7, JMJD7-PLA2G4B, FFAR4, IL21R, ENPEP, CABYR, OGA, WDR17, ICE1, FBXW8, TMEM31, MRGPRE, G0S2, MRAS, SPCS3,
COL4A2, LCE6A, FRMD6, GXYLT2, HINT3, XYLB, SCAND3, KRT82, PRRT2, ATP2B3, SNRNP40, SLC38A4, SPDL1, NIT2, UCP3, RUNX1, DIPK1B, ARHGAP19, MED11, IMPACT, OPA3, SPRR1B, RHOC, ZPLD1, PPFIA3,
NHLH2, QARS1, NOX5, MYLIP, USP37, CIART, ZMYND11, HYPK, FXR2, ZSCAN12, TESMIN, ENY2, ACYP2, COX7A2, DKK2, CLNK, LRRC47, MYH2, CXCR2, SCNN1A, OPTC, CD19, STK31, BTBD17, HOXD9,
TMEM74B, MSH5, LACTB, ZNF708, CASQ2, DNAJC30, BUD23, MS4A10, UBAC2, ZSCAN10, OR10J5, MFAP1, OR4K1, SENP2, CSTB, DNAJC6, FILIP1, WDR5, CADPS, OR52B2, BAD, RITA1, CUTA, SNX30, TBXT,
EVC, SLC22A13, BRS3, CYB561A3, FCRLB, GLYATL1B, SLC27A4, TRMO, OR6C65, MDFIC, ZNF135, ALCAM, HYLS1, XAGE5, UBE2D4, URGCP, SLC29A3, HLA-DOA, DCAF13, CD44, TRHR, KRTAP19-3, CMTM3, CD74, SLC25A19,
LAIR2, SLC16A5, SPON1, HEPHL1, CLDN17, GPR19, RAET1L, MYCN, THRA, SLC8B1, SETD9, CDH11, SLC25A32, AGPAT5, MRPL4, STRIP2, TSPAN32, GARS1, SAGE1, PPFIA4, ROS1, STEAP3, ZNF776, ZNF831, GTPBP8,
KRTAP4-1, CA1, KCNJ15, SLC11A2, ZDHHC15, HERPUD1, ACTRT1, PPEF2, PALM, PDPK1, SPMIP5, GSX2, DYNC1I1, LDHAL6A, PRPS1L1, RNF128, STRIT1, TSTD1, NPIPB13, REEP3, ST3GAL3, ZNF607, GRIK4, OR4K2, PRSS2,
SLC9B2, ACSM2A, PIP5KL1, CHRNA4, GJA1, SMIM5, UBA2, PERM1, PTGES2, AIMP1, NICN1, ERLN, SMIM31, SH3RF2, RABIF, CUL4A, NUP35, SNX3, TSKU, RUBCN, ACBD4, ZBED2, STAP1, CCDC86, KLHDC2,
PLA2G2A, RAB40AL, RHBDD2, NDST1, PRSS23, ATP2B4, TTLL10, FANCG, GINS4, TSPAN15, CLDN6, SELENOW, INHBA, TOR1B, BEST4, CA4, CD40, TPRA1, TSR2, PLEKHA3, FAT3, NPIPB15, CCDC117, MPEG1, DCUN1D4,
ACTR6, EVPL, SNX20, PTCHD3, PRR20G, SRRM5, WDR53, ALKBH5, NPIPB11, NPIPB12, IQCJ-SCHIP1, CYLC1, OR52K2, EXOC6, TM6SF1, RAET1E, SIRT1, KCNJ18, XNDC1N, PRSS41, PTBP1, PLRG1, FGFBP1, TRHDE, OTX1,
SEC14L3, DMAC2, KLHL7, STK36, RNF25, SYDE1, MACROH2A1, PRDM16, NXF3, ADAMTS18, ZNF749, TRPM5, RTL1, DDX60, GAGE10, KIF5C, TIMMDC1, BEX4, LRR1, RELB, NKX2-6, CLDN8, COL6A2, NOP53, EIF3C,
DMBX1, KCTD7, GPR32, ARID3B, AS3MT, DEFB129, POLR1B, ST6GALNAC5, PCDHGC5, SLC26A9, UNC13D, PFDN5, WFDC12, TEX29, EPHA1, MICALL1, DCAKD, OR5H14, SMARCA4, GTF2F2, MAGEA8, PARK7, VSIG1, NAA15, DDX19A,
CLDN1, CLDN16, BDH1, CTR9, OR52I2, DDX47, KCNC3, HOXA6, ZNF646, ZNF668, MKKS, DAGLB, TMPRSS3, TSC1, NUP93, OOSP4A, FAAP24, MDN1, PLXNA2, RCCD1, MMAB, OR1E2, MCHR2, CAPZA2, CUL5,
TNMD, MSLN, STYK1, THEMIS2, MRPS21, HMGB1, SLC22A31, FLYWCH1, RBM3, PTPN11, ZNF28, ZNF37A, DIO2, IL13, ACTN2, CHTOP, TUBAL3, NT5E, TMEM141, CALR3, KLK1, GOLGA6L9, KCNK4, DBF4B, ZNF358,
IL7, A2ML1, UBR7, GON7, PLIN3, BTG2, DPPA4, DEFB4B, MT1F, CREM, CUL2, SHBG, NF1, IST1, AHCYL2, KRTAP26-1, BCDIN3D, CMTM2, LYPD5, PRICKLE1, PCDHAC1, MYO3B, SLC29A1, MRPL19, WDTC1,
DKC1, UTP15, SCN11A, WDR48, ANKDD1A, RNF133, CIMIP7, ITPRIP, FAM167B, MS4A13, OR10H5, RASSF4, ZNF616, WIPI2, GEMIN2, STRIP1, ESPL1, PPIL2, ACP5, NOMO3, NOMO1, SLC36A3, EEF1AKMT4-ECE2, MYH15, TAS2R1,
USP25, PDK3, CACUL1, LIX1L, TMSB4X, TRIM28, GHRH, ZNF165, MEF2D, SQOR, MRLN, KCNJ10, GGT6, APOO, LUC7L3, APOL1, DAAM1, TRAPPC3L, ANKRD44, SLC9A8, ACSM5, UCN3, CBFA2T2, TEX13D, PRSS50,
DPF2, MAGED2, CACNA2D4, TASOR2, SYNJ2BP, SYNJ2BP-COX16, PWWP3A, ISG15, HCRT, APLP1, FASTKD1, FPR2, ZFYVE16, DOLPP1, UNC13C, OR1E1, SERPINI1, PDCD10, OR8B2, ARHGEF18, CHRD, MAP4K3, PPARD, MRGPRF, ENO2,
MYO1B, CRABP2, YWHAZ, AFF1, DEFB1, NPBWR2, CHRNA9, FAM149A, MCUB, MTHFD1L, CPSF2, PIP5K1A, CWF19L1, TACC1, ZC3H4, GTF2A1, GDF2, SWSAP1, OR9Q2, KANSL3, FER1L5, CNN1, MPO, KLHL1, STT3A,
TTC13, ARV1, BOD1, UQCC3, PRKD1, SAXO4, ST20-MTHFS, MCMDC2, ROPN1L, CPLANE1, SMG7, CCDC120, ITGA4, RAB15, MAEA, MRPS27, SIGLEC8, EFCAB6, HOXB1, TRPC5OS, AARD, SLC25A28, MMP7, C1QTNF9, RAD52,
ERC1, GRAMD1A, HIP1R, MPHOSPH9, ZNF181, MACO1, AGXT2, LAMC3, MFSD8, RAB34, SPANXA2, ADAM20, GGNBP2, SLC15A1, RPS10, RPS10-NUDT3, P2RY14, ZNF589, MTMR11, PLAU, MYO9B, UBN2, GOLGA8B, KIF7, ADH6,
EXOC3L4, FAM20B, SV2A, LAMP3, LTA4H, TMEM70, ARMH1, ARPC1B, IFRD1, JARID2, GHRHR, TIMM17B, UBE4A, MACROD2, SLC5A11, CD2BP2, MRPS17, SLC39A13, WWP1, NPB, UBE2Q2, GDPD3, STX3, OPN1MW3, GPAT4,
OR11H7, CYP4X1, ZNF844, PTGER3, CMTR1, PECR, NMUR2, GPR142, RGPD1, GP2, PSMD11, POPDC3, CASP6, PWWP2A, ZNF155, HINFP, MED31, SDHD, TIMM8B, DMBT1, CROCC2, TFPI2, ZBTB21, CLK4, PRMT6,
SCYGR8, IMMP2L, HCAR2, TTF2, SLC2A7, GOLT1A, PDHA2, DDX43, TMEM233, LCT, SLC1A3, CSTF3, LILRA2, PIK3AP1, CASC3, KIRREL1, MOG, PRSS22, DAPK1, COL5A1, LAMC2, ACTR3B, FUBP3, ANXA8L1, FASN,
PRKAG3, MIGA2, OR8D4, PLK1, SBK3, ZNF205, MAMDC2, ADGRA2, ZNF543, KIF2B, SPATC1, NDUFB1, LMBRD1, RIPK2, KLF4, SLC38A8, RRAD, ZSWIM4, CDH22, TXLNG, XRCC1, FMC1-LUC7L2, HMBOX1, INTS9, NLRP3,
GZMH, DNAJC5B, PLEKHG6, TBC1D26, NAPEPLD, SHISA7, ZMAT5, CCDC136, FAT2, C1QTNF9B, OR51F1, ARFGAP3, SLC7A13, ADM2, MLST8, RGS18, PSME1, SSBP1, SACM1L, MRPL10, LRRC46, RPP40, KRT86, EPHB4, RD3,
RAD18, CCKAR, SF3B2, MOB2, COL17A1, USB1, LGALS7B, TMEM169, HOOK1, CFAP119, HLA-B, SPEM3, MCMBP, MYL4, VWF, KLK10, MMP1, CCSER2, CHST12, KCNJ2, HSP90AB1, ATG7, ZCRB1, ATP1A2, RPL15,
PVALB, OIT3, STX7, IL18, IGSF5, A1BG, HDAC8, ALDH6A1, STEAP2, IRF5, FAM240C, H2BW2, CALCOCO2, NFIB, DSC3, DBX2, SRSF8, TLR2, ZBTB49, CCDC124, SCYGR3, TMEM171, LRRC18, FCGBP, ATP6V1F,
TMC1, TAS2R19, TMEM89, MAP3K11, G2E3, PHKG2, SIAH1, ISG20L2, OR10G8, NRP2, SYNGAP1, CSNK1E, NUP205, CEP135, SLC6A20, OR7G3, REPIN1, FAM174C, OR1R1, EXOC3, OVGP1, MRPS14, DEFA4, IZUMO2, DYNC1I2,
IL1RAPL2, CDY2A, RPL19, PPARG, TMEM47, PROX2, MDH1, MRPS7, DNMT3L, KLB, TLR3, ECHDC1, AVPR1B, INSL4, DHRS7, COQ9, CIAPIN1, GPR82, RAB7B, RAD9B, VPS29, TSBP1, RIPOR2, ETFRF1, EPCAM,
PCTP, SUCNR1, NOL12, FOXE3, DDC, EXD2, HLA-G, IRX1, OMP, OR7G2, RD3L, USP17L2, TMEM126A, RPS4Y1, FMO3, RNASEL, AGBL4, ELAVL4, COL20A1, KCTD16, PLEKHM1, WFDC5, IL17RE, BMPR1B, PPP1R2C
